Phenotype: abnormal mucous neck cell morphology
Species: Mus musculus
Database: Mouse Genome Informatics, Mammalian Phenotype annotations of single-gene genotypes
Description: any structural anomaly of the mucin-producing epithelial cells present in the neck of the gastric glands
Identifier: MP:0004138
Parent terms: is a abnormal gastric gland morphology; is a abnormal gastric surface mucous cell morphology

Genes whose perturbation gives this phenotype (4):
- Hrh2 (histamine receptor H2): Hrh2<tm1Yfks>/Hrh2<tm1Yfks> PMID:12729842
- Kcnq1 (potassium voltage-gated channel, subfamily Q, member 1): Kcnq1<tm1Apf>/Kcnq1<tm1Apf> PMID:11120752
- Gast (gastrin): Gast<tm1Tcw>/Gast<tm1Tcw> PMID:9287997
- Slc9a4 (solute carrier family 9 (sodium/hydrogen exchanger), member 4): Slc9a4<tm1Ges>/Slc9a4<tm1Ges> PMID:15684419
